Organism: Homo sapiens
Source: ChEA3 tissue library, urinary
Content: genes co-expressed with the factor in samples of this tissue

Co-expressed genes (300):
DHFR, CHAF1A, DPYSL5, HSF2, RFC5, MCM10, NT5C3B, ELOVL2, SCML2, CENPV, CDC25A, MCM2, TIPIN, CBX2, FBXO5, BLM, ZNF689, MCM7, CDC45, PARP1, PCGF6, CDC7, PRC1, RFC2, NCAPD3,
TOP3A, RADIL, NCAPH, RNF40, COPS3, RANBP1, NVL, DNMT1, SSRP1, CHD1L, GBX1, C1orf35, RAD54L, TEDC2, GMNN, GINS2, TCOF1, SLAIN1, NONO, REEP2, CENPU, TAF5, UBE2O, MCM3, EXO1,
POLE, KIF11, DTL, BARHL2, CSNK1E, CKAP2, RAC3, LINC02693, EZH2, TIMELESS, BIRC5, EIF4A3, EMILIN3, IGF2BP1, COIL, CLSPN, LMNB1, SUPT16H, WRAP73, TROAP, DHX30, MCM6, FEN1, NEUROG2, HOXD13,
MPP2, CCT3, STIP1, USP39, MSH6, ZWINT, POU4F1, PAX3, UHRF1, RNASEH2A, PSMC3IP, AURKB, CDC6, POLA2, PDXP, MKS1, USP1, RAE1, XRCC6, FANCI, NCAPG, KIF22, CCT7, RRM1, CTPS1,
CDC23, SNRPA1, SNRPB, EFTUD2, CCDC77, FANCA, TCP1, DVL2, NKX2-5, RAD51AP1, ILF2, UBE2S, NUP205, MCM5, POLR3A, KIF7, PFAS, SRSF2, MAD2L1, NUP133, RPS2, ESPL1, ADAM11, PPP5C, SMARCB1,
RBBP7, GTSE1, SF3A3, KATNA1, NKRF, CCDC138, ILF3, CDX2, GATA4, PGBD1, RIOK1, CDCA4, SLF1, NCAPD2, SNRNP40, EME1, ELOVL4, DPF1, KMT5A, PITX3, LBX1, CSTF3, KPNB1, ABT1, PRPF38A,
TRIP13, RNPS1, CAND2, SMC3, HROB, CENPQ, MCM4, DEPDC1, GLO1, RCC1, TTK, C1QBP, SLC6A15, HMGN2, CTB-50L17.10, RADX, AARS2, SIMC1, RPA2, CCT4, DLX4, CCDC117, NUSAP1, ENTREP3, CDCA7,
RNF138, PRMT5, BYSL, KHSRP, CDT1, FBL, LIN9, SLC35F1, APBA2, PAGR1, EXOSC9, MCMBP, TARS2, TAF11, DDX20, NUP85, SIX4, SFXN1, EXOSC10, CDC25C, SRSF7, MTHFD1, ANAPC7, NOP2, FOXG1,
LAS1L, BRIX1, PPM1E, SKA2, NOLC1, CDK2, CERS1, PM20D2, LBR, LHX2, MYBL2, HOXB9, SAAL1, CEP85, SPRTN, TICRR, NME1, TFAM, NAA15, INTS7, INTS14, LTV1, GEMIN4, HNRNPR, AHSA1,
HIRIP3, FIGNL1, MIS12, CCDC28A-AS1, KIF4A, SUMO2, TRAIP, SAE1, NKX3-2, PA2G4, ARHGDIG, ZNF74, ALYREF, ZNF511, NDC1, SULT4A1, SIVA1, WNT10B, XPO5, NOL11, THOP1, NABP2, HAND1, GREB1L, XRCC3,
KCNB2, SASS6, HIC2, RPL36A, SH3GL3, SMC1A, FSD1, HBS1L, BORA, HMGB2, ORC1, NAA10, HEY1, WASF1, HOXC11, RAN, FAM216A, PRPSAP2, GLA, WBP11, NOC2L, UNG, DDX46, FOXK2, POLE2,
RBM8A, HNRNPC, SKP2, HNRNPL, ZNF768, ZNF887P, PIP5K1A, GRK6, TMEM237, DRG2, POLA1, CHRNA3, SERBP1, PAICS, RDM1, RNF8, CKB, SUPV3L1, C18ORF21, EEF2, PSMA4, TMPO, GTF3C5, SNRNP48, MRTO4

Transcription factor: SIX1 (SIX homeobox 1)
